Organism: Saccharomyces cerevisiae S288C
Source: Saccharomyces Genome Database phenotype annotations

Genes whose perturbation gives this phenotype (1):
- RHO5 (Rho family GTPase RHO5): dominant negative, classical genetics, more resistant than wt PMID:18216266; null, classical genetics, growth ~ 10-fold better than wt PMID:18216266

Phenotype: oxidative stress resistance: increased (diethyl maleate)
Parent terms: is a oxidative stress resistance: increased
